nuclear inner membrane
Danio rerio, Gene Ontology annotations

The inner, i.e. lumen-facing, lipid bilayer of the nuclear envelope.

Identifier: GO:0005637
Synonyms: inner nuclear membrane; nucleus inner membrane
Parent terms: is a organelle inner membrane; is a nuclear membrane
Aspect: cellular component
Evidence codes: IBA biological aspect of ancestor; IEA electronic annotation; ISS sequence or structural similarity

Genes annotated directly (8):
- si:ch1073-429i10.1 (si:ch1073-429i10.1): is active in, IBA
- sun1a (Sad1 and UNC84 domain containing 1a): located in, IEA
- sun1b (Sad1 and UNC84 domain containing 1b): located in, IEA
- sun2 (Sad1 and UNC84 domain containing 2): located in, IEA
- terb2 (telomere repeat binding bouquet formation protein 2): is active in, IBA | located in, ISS
- tmem120aa (transmembrane protein 120Aa): is active in, IBA | located in, ISS; IEA
- tmem120b (transmembrane protein 120B): is active in, IBA | located in, ISS; IEA
- tmem201 (transmembrane protein 201): located in, IEA; ISS

Genes annotated directly: located in, ISS; IEA (6):
nemp1, nemp2, nrm, plpp6, sigmar1, unc50
